GO term: tryptophan 5-monooxygenase activity
Species: Sus scrofa
Database: Gene Ontology annotations
Description: Catalysis of the reaction: L-tryptophan + tetrahydrobiopterin + O2 = 5-hydroxy-L-tryptophan + 4-alpha-hydroxytetrahydrobiopterin + H2O.
Identifier: GO:0004510
Synonyms: L-tryptophan hydroxylase activity
Parent terms: is a oxidoreductase activity, acting on paired donors, with incorporation or reduction of molecular oxygen, reduced pteridine as one donor, and incorporation of one atom of oxygen
Aspect: molecular function
Evidence codes: IBA biological aspect of ancestor; IEA electronic annotation

Genes annotated directly (2):
- TPH2 (tryptophan hydroxylase 2): enables, IEA; IBA
- TPH1 (tryptophan hydroxylase 1): enables, IEA; IBA
